MET
Homo sapiens, Enrichr library Enrichr Submissions TF-Gene Coocurrence

Set type: genes that most often occur with a transcription factor in gene lists submitted by users
Resource: http://amp.pharm.mssm.edu/Enrichr

Genes (299):
DUSP1, S100A6, CYP1B1, ITGA3, PMAIP1, NFKBIA, DKK1, DDR2, DUSP6, F3, CTSC, FAS, HMOX1, CD36, AXL, PRSS23, TGM2, CEBPB, COL4A2, NAV2, ITGB8, COL5A1, KDR, ITGA2, IRS2,
DUSP4, PIK3R1, TNC, EPHB2, IRS1, ZFP36L1, TGFA, VIM, APOE, IER3, EFEMP1, FGFR1, TGFB2, LPL, SFRP1, HMGA2, KLF5, DSP, ASS1, CHEK2, VCAN, PTPRF, SERPINE1, CLDN1, MKI67,
PDGFRA, PLA2G4A, ITGA6, PLAUR, NEDD4L, TGFBR2, AHNAK, RGS2, FBN1, HIF1A, DAB2, GJA1, ERRFI1, ABLIM1, ATP1B1, EPHA4, PRNP, GDF15, NRP2, TPM1, FSTL1, RRM2, LGALS3, TIMP3, NR3C1,
FGFR2, ERBB2, SPP1, GADD45A, LDLR, ANXA1, DCBLD2, LDHA, NFIB, CCND2, PLAU, ITGB1, SDC4, MYOF, SOCS3, CXCL8, HOOK2, PDGFC, AURKB, NRP1, INHBA, TES, LAMB3, ESR1, HSPB1,
FOSL2, LAMC1, BIRC3, NT5E, LAMB1, CDK6, CRIM1, CXCL2, SLC7A11, FOS, ICAM1, SRC, IGF1, FLT1, DDIT4, CAV2, TOP2A, LOXL2, IGF1R, IL6, CCN1, KIT, EPAS1, IGFBP5, KRT18,
AKAP12, PHLDB2, VEGFA, HSP90AA1, MLF2, TFRC, SDC1, CD9, EGR2, LRIG1, PCDHB16, EMP1, NOTCH1, ADM, CD44, TGFBI, KLF6, EPHA2, BCL2, DST, GADD45B, CXCR4, PDPK1, MMP2, SLC2A1,
RAI14, TRAF3, DPYSL2, SERPINB8, PTGS2, LGALS3BP, THBS1, LPAR1, CALD1, EGR1, ANXA2, JAG1, COL1A1, MICAL2, LGALS1, NCOA3, PLK2, ACTN1, IGFBP4, SGK1, POLR1G, MME, PKN1, SOX9, CD109,
NAMPT, LAMC2, ETS1, FLNB, NRG1, CA2, LMO7, CAV1, SERPINE2, MYC, PDGFRB, RUNX1, PRG2, ABCA1, PRKCSH, MYO1B, ADAMTS1, CDH1, ENPP2, ALCAM, CDKN1A, CDH2, CCN2, MYH9, CCL2,
ID3, NDRG1, CTNNB1, FYN, ACSL1, COL4A1, LMNA, CADM1, PRKCA, ID2, GPRC5A, CXCL12, IL1B, AHR, CCND1, CXCL10, PTP4A3, DUSP5, SEMA3C, HBEGF, CDK1, FST, RND3, MYLK, TIMP1,
ENC1, EGFR, ANXA3, TNFRSF12A, SULF2, JUN, UPP1, C3, MGLL, COL12A1, ITGA5, LIF, MYO10, FOSL1, TINAGL1, KRT8, ETS2, SOD2, PTPRK, PMP22, ID1, MMP14, KLF4, PMEPA1, FN1,
HOOK1, BHLHE40, DLC1, SPARC, SEMA3A, EZR, PLAT, PHLDA1, PLOD2, S100A10, LOX, PAPSS2, TNS1, SLC7A5, ARID5B, GPNMB, FSCN1, CD55, ITGAV, TM4SF1, KITLG, GSN, CXCL1, IGFBP3, TNFAIP3,
SMAD3, ERBB3, DPP4, CLU, ATP2B4, EFNB2, LIFR, EDN1, FAT1, PALLD, TIMP2, EPS8, PLPP3, TXNIP, CELSR1, MT2A, APP, PPARG, MGST1, CSTB, ATF3, PXDN, FHL2, STAT1
